Transcription factor: CREB3 (cAMP responsive element binding protein 3)
Species: Homo sapiens
Database: ChEA3 tissue library, other lower GI
Content: genes co-expressed with the factor in samples of this tissue

Co-expressed genes (300):
NDUFB7, NDUFA13, UQCR11, RNASEK, CCDC124, NEDD8, NDUFA11, AP2S1, SSR4, RNF181, NDUFB2, FAU, FIS1, NDUFB11, POLR2L, TIMM13, NDUFB8, TOMM7, CIAO2B, S100A13, MICOS13, ELOB, BAD, MRPL55, DPM3,
TRAPPC1, MRPL27, COPS9, SCAND1, WDR83OS, ANAPC11, ZNHIT1, ADRM1, UBA52, NDUFA6, PSMB7, TIMM17B, NOSIP, COX8A, UXT, LSM7, NAA38, LAMTOR2, TRAPPC3, COPE, CHCHD1, RBX1, MRPL51, COX6A1, CLPP,
KRTCAP2, COX7A2, ROMO1, ATP5MF, MRPS12, AURKAIP1, COXFA4, VPS28, PHPT1, FAM32A, RPS15, TMEM219, NDUFAF3, LAMTOR1, MRPL20, SSU72, MRPL14, RABAC1, MRPL53, TIMM8B, PSMB6, COX4I1, OST4, APRT, CHID1,
PSME1, RPL36AL, NDUFS6, ATP5MJ, TOMM6, COX6C, EIF3G, NDUFB9, COX14, C12orf57, SELENOH, HSD17B10, DPM2, UQCR10, NHP2, SNRPD1, BTF3, GET3, MRPL52, LAMTOR4, RPS21, SNRPD3, DAD1, SNU13, IDH3G,
TRMT112, DDT, ARL2, PSMD9, SNRPC, ATP6V1F, MRPS11, PSMA7, NDUFA12, NELFE, NUDC, ELOF1, BUD31, MRPS21, SF3B4, ZMAT5, DMAC1, PARK7, SH3BGRL3, PRDX4, HIGD2A, PQBP1, PSMB1, CUTA, OTUB1,
NDUFS5, GSTP1, NDUFS8, GPX4, ATP5PF, NDUFB4, COMMD5, TMEM179B, ATOX1, COX5B, TMEM258, NDUFA2, SPAG7, PSMB5, TXN2, UBL5, COMMD6, UQCRQ, BANF1, POLR2F, POLD4, SSR2, NTHL1, UQCRH, FDX2,
SPCS1, CCDC167, MRPS24, RPL18, USE1, POLR2I, RFXANK, TMEM208, MRPL57, UBXN1, PIN1, PSMC3, H2AJ, PTRHD1, UQCC3, MRPL2, RPP21, NDUFB10, COX7C, MRPL24, CCDC107, SNRPD2, TECR, NDUFS7, TMEM9,
ATP5PO, RPL36, HINT1, RPS29, BOLA2B, RPS13, SNRPB, SAP18, DRG1, SNRNP25, PET100, COMMD1, FKBP2, KDELR1, ZNF593, RABGGTA, RPL26L1, ARF5, MESD, TXNDC17, MRPL40, C11orf98, NBDY, NME3, RNF7,
EMC3, YIPF3, POP7, PFDN5, SNRPB2, NTMT1, COX6B1, FLYWCH2, ATP5MC1, PIN4, THAP7, MRPL43, PFDN2, SURF2, NME2, DYNLL1, DDA1, RPS28, BLOC1S1, AGTRAP, ATP5MK, SERTAD1, TMEM223, SGF29, SERF2,
S100A16, PAM16, POLR2E, CTC-487M23.8, TMEM205, VPS25, ZNRD2, SCNM1, TEX264, COPS6, TBCB, CSNK2B, DRAP1, NDUFA1, CHMP2A, UBL7, MLST8, RPS5, NDUFA3, UQCC2, COA3, NDUFS3, MRPL4, TRAPPC4, TMEM11,
SCO2, SMIM7, CLTA, PSMB3, HCFC1R1, SELENOW, GPS1, DCTN3, YIF1A, SIL1, SUPT4H1, PNKD, RNASEH2C, POLR2G, NDUFC1, DGUOK, NABP2, MRPL48, NSMCE1, BLVRB, ISOC2, ERCC1, MRPL34, PRDX5, GPR137,
HAX1, NDUFAF2, MRPS18B, EIF3K, ATP5MG, BLVRA, RELA, SWI5, DYNLRB1, GABARAP, TRAPPC6A, PSMD8, G6PC3, PSMB2, ATP5MC2, RBM42, SELENOK, MEA1, FIBP, MRPS16, RPL38, MCRIP1, ITPA, PDAP1, BACC1
